Compound: DL-Glutamic acid
Species: Homo sapiens
Database: Probes & Drugs

Targets (8):
- GRM3 (glutamate metabotropic receptor 3): biochemical pActivity 5.4
- GRM5 (glutamate metabotropic receptor 5): biochemical pActivity 5.52
- GRM1 (glutamate metabotropic receptor 1): biochemical pActivity 5.05
- GRM2 (glutamate metabotropic receptor 2): biochemical pActivity 5.65
- GRIN1 (glutamate ionotropic receptor NMDA type subunit 1): biochemical pActivity 5.09
- GRM8 (glutamate metabotropic receptor 8): biochemical pActivity 7.7
- GRM4 (glutamate metabotropic receptor 4): biochemical pActivity 5.52
- GRIA3 (glutamate ionotropic receptor AMPA type subunit 3): biochemical pActivity 6.6
